# mitochondrial tRNA modification

Organism: Gallus gallus
Source: Gene Ontology annotations
Aspect: biological process
Evidence codes: IBA biological aspect of ancestor; IEA electronic annotation

The covalent alteration of one or more nucleotides within a mitochondrial tRNA molecule to produce a mitochondrial tRNA molecule with a sequence that differs from that coded genetically.

Genes annotated directly (3):
- CDK5RAP1 (CDK5 regulatory subunit associated protein 1): involved in, IBA
- GTPBP3 (GTP binding protein 3 (mitochondrial)): involved in, IEA
- TRIT1 (tRNA isopentenyltransferase 1): involved in, IEA

Further genes annotated to more specific terms (6):
- MTO1 (mitochondrial tRNA translation optimization 1)
- RPUSD4 (RNA pseudouridylate synthase domain containing 4)
- TRMT10C (tRNA methyltransferase 10C, mitochondrial RNase P subunit)
- TRMT5 (tRNA methyltransferase 5)
- TRMU (tRNA 5-methylaminomethyl-2-thiouridylate methyltransferase)
- TRUB2 (TruB pseudouridine synthase family member 2)

Identifier: GO:0070900
Parent terms: is a tRNA modification; is a mitochondrial tRNA processing; is a mitochondrial RNA modification
Child terms with annotated genes: mitochondrial tRNA wobble uridine modification (3); mitochondrial tRNA methylation (2); mitochondrial tRNA pseudouridine synthesis (2); mitochondrial tRNA thio-modification (1)
